Organism: Danio rerio
Source: Gene Ontology annotations
Aspect: biological process
Evidence codes: ISS sequence or structural similarity

Genes annotated directly (1):
- crebl2 (cAMP responsive element binding protein like 2): involved in, ISS

GO term: positive regulation of D-glucose import across plasma membrane
Any process that activates or increases the frequency, rate or extent of the import of the hexose monosaccharide glucose into a cell.
Identifier: GO:0046326
Synonyms: positive regulation of glucose import; positive regulation of glucose uptake; up regulation of glucose import; up-regulation of glucose import; upregulation of glucose import
Parent terms: is a positive regulation of D-glucose transmembrane transport; is a regulation of D-glucose import across plasma membrane
Regulates: positively regulates D-glucose import across plasma membrane
